Organism: Homo sapiens
Source: Enrichr library BioPlex 2017
Set type: proteins that physically interact with the named protein or belong to its complex
Resource: http://bioplex.hms.harvard.edu/

Genes (10):
RRAGA, ASGR2, FPR2, LGALS8, LGALS9C, ATP2B2, HTR3C, LGALS3, LGALS9, HLA-DQA1

Gene set: SLC38A9
